# PMC5922990 F7

Organism: Homo sapiens
Source: Enrichr library PFOCR Pathways 2023
Set type: genes read from a pathway figure of a published paper
Resource: https://pfocr.wikipathways.org/

Genes (9):
BCL2 CAT CDK2 EGFR FOS GRB2 IK JUN MMP9

Study: PMC5922990
